# mitotic chromosome condensation

Organism: Homo sapiens
Source: Harmonizome dataset GO Biological Process Annotations 2023
Set type: biological process
Association: gene-biological process associations from curated gene annotations
Measurement: association by literature curation

The cell cycle process in which chromatin structure is compacted prior to and during mitosis in eukaryotic cells. (Gene Ontology, GO_0007076)

Genes (16):
AKAP8L, CDCA5, CHMP1A, KMT5A, NCAPD2, NCAPD3, NCAPG, NCAPH, NCAPH2, NUSAP1, PHF13, PLK1, SMC2, SMC4, TENT4A, TTN

Link: http://amigo.geneontology.org/amigo/term/GO_0007076
